GO term: magnesium ion binding
Species: Candida tropicalis MYA-3404
Database: Gene Ontology annotations
Description: Binding to a magnesium (Mg) ion.
Identifier: GO:0000287
Synonyms: magnesium binding; Mg binding
Parent terms: is a metal ion binding
Aspect: molecular function
Evidence codes: IEA electronic annotation

Genes annotated directly: enables, IEA (47):
- CTRG_03416 (inorganic diphosphatase)
- HIS1 (ATP phosphoribosyltransferase)
- IDH1 (isocitrate dehydrogenase (NAD(+)))
- CDC19 (pyruvate kinase)
- ADE12 (adenylosuccinate synthase)
- IDP2 (isocitrate dehydrogenase (NADP(+)))
- LYS5 (holo-)
- CTRG_05853 (dethiobiotin synthase)
- LEU2 (3-isopropylmalate dehydrogenase)
- ENO1 (phosphopyruvate hydratase)
- LYS12 (homoisocitrate dehydrogenase)
- ILV2 (acetolactate synthase catalytic subunit)
- MSF1 (phenylalanine--tRNA ligase)
- PDC12 (Pdc12p)
- ARO10 (phenylpyruvate decarboxylase)
- ISN1 (IMP 5'-nucleotidase)
- MTG2 (putative GTPase)
- CTRG_05613 (phosphoribomutase)
- PPT2 (holo-)
- CTRG_03404 (inorganic pyrophosphatase, mitochondrial precursor)
- IPP1 (inorganic diphosphatase)
- FRS1 (phenylalanine--tRNA ligase subunit beta)
- CTRG_05752 (ribonuclease H family protein)
- CTRG_02214 (ribonuclease H family protein)
- CTRG_05248 (ribose phosphate diphosphokinase subunit)
- CTRG_02361 (pyruvate decarboxylase)
- FAD1 (FMN adenylyltransferase)
- PDC11 (indolepyruvate decarboxylase 1)
- CTRG_03903 (deoxycytidyl transferase)
- CTRG_04184 (enolase 1)
- THG1 (tRNA guanylyltransferase)
- CTRG_00431 (uncharacterized protein)
- CTRG_05626 (aminophospholipid-translocating P4-type ATPase)
- IDP1 (isocitrate dehydrogenase (NADP(+)))
- IDH2 (isocitrate dehydrogenase (NAD(+)))
- CTRG_04696 (putative aminophospholipid-translocating P4-type ATPase)
- FAS2 (trifunctional fatty acid synthase subunit)
- PGM2 (phosphoglucomutase)
- CTRG_00430 (aminophospholipid-translocating P4-type ATPase)
- CTRG_00456 (uncharacterized protein)
- PRS5 (ribose phosphate diphosphokinase subunit)
- CTRG_05269 (aminophospholipid-translocating P4-type ATPase)
- CTRG_02213 (ribonuclease H family protein)
- PRS1 (ribose phosphate diphosphokinase subunit)
- CTRG_01277 (putative acireductone synthase)
- CTRG_00218 (ribose phosphate diphosphokinase subunit)
- AGM1 (phosphoacetylglucosamine mutase)
